Gastrointestinal infarctions (HP:0005244)
Homo sapiens, Enrichr library Human Phenotype Ontology

Set type: genes associated with a phenotype
Resource: http://www.human-phenotype-ontology.org/

Genes (9):
COL3A1, F5, HLA-B, IL12B, JAK2, MEFV, MLX, PTPN22, STK11
